Compound: SP600125
Species: Homo sapiens
Database: DGIdb

Targets (4):
- MAPK10 (mitogen-activated protein kinase 10): inhibitor; GuideToPharmacology
- MAPK8 (mitogen-activated protein kinase 8): inhibitor; GuideToPharmacology
- MAPK9 (mitogen-activated protein kinase 9): inhibitor; GuideToPharmacology
- TP53 (tumor protein p53): JAX-CKB
